# age related macular degeneration 14

Organism: Xenopus laevis
Source: Alliance of Genome Resources disease annotations
Evidence codes: IEA electronic annotation

An age related macular degeneration associated with variation at or near the C2 and CFB genes on chromosome 6p21.

Associated genes (3):
- c2.L (complement C2 L homeolog): implicated via orthology, IEA based on C2 (Hsa)
- cfb.L (complement factor B L homeolog): implicated via orthology, IEA based on CFB (Hsa)
- cfb.S (complement factor B S homeolog): implicated via orthology, IEA based on CFB (Hsa)

Identifier: DOID:0110026
Synonyms: ARMD14
Parent terms: is a age related macular degeneration
